Set: MP_ABNORMAL_MACROPHAGE_NITRIC_OXIDE_PRODUCTION
Species: Mus musculus
Database: MSigDB 2026.2.Mm, Mammalian Phenotype Ontology
Description: any anomaly in the appearance of macrophage-derived nitric oxide due to biosynthesis or secretion following a cellular stimulus, resulting in an increase in its intracellular or extracellular levels
Exact source: MP:0011074

Members (11):
- Arg1 (arginase, liver)
- Ccr1 (C-C motif chemokine receptor 1)
- Ccr6 (C-C motif chemokine receptor 6)
- H2-M3 (histocompatibility 2, M region locus 3)
- Hmgxb4 (HMG box domain containing 4)
- Mir146 (microRNA 146)
- Prkce (protein kinase C, epsilon)
- Stat1 (signal transducer and activator of transcription 1)
- Ticam1 (TIR domain containing adaptor molecule 1)
- Tlr2 (toll-like receptor 2)
- Tyk2 (tyrosine kinase 2)
